Organism: Rattus norvegicus
Source: Rat Genome Database, Mammalian Phenotype annotations

Genes whose perturbation gives this phenotype (3):
- Htt (huntingtin): PMID:12620967
- Arsb (arylsulfatase B): PMID:21887218
- Cplx1 (complexin 1): PMID:31875236

Phenotype: impaired limb coordination
reduced ability to organize limb movements to execute complex maneuvers, such as walking
Identifier: MP:0001524
Parent terms: is a impaired coordination; is a abnormal locomotor coordination
